Phenotype: sensitive to manumycin A
Species: Schizosaccharomyces pombe
Database: PomBase single-locus phenotype annotations
Description: A phenotype observed in the vegetative growth phase of the life cycle in which cells show increased sensitivity to manumycin A. Cells stop growing (and may die) at a concentration of manumycin A that allows wild type cells to grow.
Identifier: FYPO:0007514
Synonyms: hypersensitive to manumycin A; sensitive to manu-A; sensitive to manumycin A during vegetative growth
Parent terms: is a increased sensitivity to chemical during vegetative growth

Genes whose perturbation gives this phenotype (3):
- pob1 (Boi family protein): pob1-664 (unknown, Not assayed or wild type, cell growth assay) PMID:25500221
- rho3 (Rho family GTPase Rho3): rho3delta (deletion, cell growth assay) PMID:25500221
- cdc42 (Rho family GTPase Cdc42): cdc42-T17N (amino_acid_mutation, Overexpression, cell growth assay) PMID:25500221
